# cholesterol transport (GO:0030301)

Organism: Caenorhabditis elegans
Source: WormEnrichr library GO Biological Process AutoRIF
Set type: genes linked to the term through PubMed papers that mention both

Genes (41):
- daf-36 (Cholesterol 7-desaturase)
- nap-1 (Nucleosome assembly protein 1-like 1)
- mtl-2 (Metallothionein-2)
- daf-9 (3-ketosteroid oxygenase;Cytochrome P450)
- zmp-2 (Matrix metalloproteinase-B)
- mec-6 (Mechanosensory abnormality protein 6)
- daf-12 (Nuclear hormone receptor HR3;Nuclear hormone receptor family member daf-12)
- tbc-2 (PH domain-containing protein)
- lgg-1 (Protein lgg-1)
- mec-10 (Degenerin mec-10)
- dsc-4 (Microsomal triglyceride transfer protein homolog)
- ulp-4 (Ubiquitin-like protease 4)
- rme-6 (Receptor-mediated endocytosis protein 6)
- stl-1 (Stomatin-like protein stl-1)
- hsd-1 (3beta-hydroxysteroid dehydrogenase/Delta(5)-Delta(4) isomerase 1)
- unc-24 (Band 7 domain-containing protein)
- unc-11 (Phosphatidylinositol-binding clathrin assembly protein unc-11)
- chup-1 (Cholesterol uptake protein 1)
- unc-8 (Degenerin unc-8)
- K07C5.2 (NADP-dependent oxidoreductase domain-containing protein)
- daf-16 (Forkhead box protein O)
- daf-7 (Dauer larva development regulatory growth factor daf-7)
- vit-5 (Vitellogenin-5)
- ced-4 (Cell death protein 4)
- nduf-7 (putative NADH dehydrogenase)
- rme-2 (EGF-like domain-containing protein)
- unc-1 (Band 7 domain-containing protein;Protein unc-1)
- glo-1 (Ras-related protein Rab)
- mec-2 (Band 7 domain-containing protein;Mechanosensory protein 2)
- atfs-1 (Stress activated transcription factor atfs-1)
- rab-5 (small monomeric GTPase)
- klf-3 (Kruppel-like factor 3)
- nhr-8 (Nuclear hormone receptor family member nhr-8)
- hmgs-1 (Hydroxymethylglutaryl-CoA synthase)
- daf-28 (uncharacterized protein)
- mec-4 (Degenerin mec-4)
- rme-1 (Dynamin-type G domain-containing protein)
- glr-1 (Glutamate receptor 1)
- vit-6 (Vitellogenin-6)
- rab-7 (Ras-related protein Rab-7a)
- ncr-1 (NPC intracellular cholesterol transporter 1 homolog 1)
